Set: znf198
Species: Homo sapiens
Database: Harmonizome dataset GeneRIF Biological Term Annotations
Set type: biological term
Association: gene-biological term associations from literature-supported statements describing functions of genes
Measurement: association by literature curation

Genes (9):
- HDAC1 (histone deacetylase 1)
- HSPA1A (heat shock protein family A (Hsp70) member 1A)
- KDM1A (lysine demethylase 1A)
- PLK1 (polo like kinase 1)
- PML (PML nuclear body scaffold)
- RCOR1 (REST corepressor 1)
- SUMO1 (small ubiquitin like modifier 1)
- SUZ12 (SUZ12 polycomb repressive complex 2 subunit)
- ZMYM2 (zinc finger MYM-type containing 2)
